# positive regulation of amacrine cell differentiation

Organism: Bos taurus
Source: Gene Ontology annotations
Aspect: biological process
Evidence codes: IEA electronic annotation

Any process that activates or increases the frequency, rate or extent of amacrine cell differentiation.

Genes annotated directly (1):
- DLX2 (distal-less homeobox 2): involved in, IEA

Identifier: GO:1902871
Synonyms: positive regulation of amacrine neuron differentiation; up regulation of amacrine cell differentiation; up regulation of amacrine neuron differentiation; up-regulation of amacrine cell differentiation; up-regulation of amacrine neuron differentiation; upregulation of amacrine cell differentiation
Parent terms: is a positive regulation of neuron differentiation; is a regulation of amacrine cell differentiation
Regulates: positively regulates amacrine cell differentiation
